Organism: Homo sapiens
Source: Harmonizome dataset COMPARTMENTS Curated Protein Localization Evidence Scores
Set type: cellular component
Association: protein-cellular component associations by integrating evidence from manual literature curation
Measurement: association by literature curation

Genes (7):
- PLXNB1 (plexin B1)
- NRP1 (neuropilin 1)
- NRP2 (neuropilin 2)
- PLXNA3 (plexin A3)
- PLXNA2 (plexin A2)
- PLXNA1 (plexin A1)
- PLXNA4 (plexin A4)

Gene list: semaphorin receptor complex
A stable binary complex of a neurophilin and a plexin, together forming a functional semaphorin receptor. (Gene Ontology, GO_0002116)
